Organism: Homo sapiens
Source: Enrichr library BioPlex 2017
Set type: proteins that physically interact with the named protein or belong to its complex
Resource: http://bioplex.hms.harvard.edu/

Genes (12):
MAPRE3, MACF1, PDE4DIP, GAS2L1, CLASP2, PRKAR2B, KIF18B, TROAP, AKAP9, PPP1R13L, MAPRE2, DST

Gene list: MAPRE1
